Organism: Homo sapiens
Source: ChEA3 tissue library, osteoblast
Content: genes co-expressed with the factor in samples of this tissue

Co-expressed genes (300):
HELB, HLA-DQA1, RDH16, RP11-346C16.6, ALOX12P2, LRRC74B, GADL1, ADGRE2, UNC80, RP11-719K4.7, AKR1B15, RP4-682E18.1, DCDC1, MTRFR, AL023806.1, ATP10B, ABCB5, FRK, CTD-2110K23.1, ATP9B, RP1-76C18.1, YBX1P7, MGAT4C, ABCC9, PDE6A,
DNAJC19P6, DPY19L2P2, RPAP2, ADGRF1, IGSF6, CYP3A5, KIF6, RP11-526A4.1, RP11-1023L17.2, MYH7B, GALR1, NCMAP, PRDM7, RP11-188P8.3, STK33, ITK, ZNF670-ZNF695, RP11-307A17.2, ACSM2A, KLRD1, CCDC122, AC008072.1, HTN3, LINC02898, PLEKHD1,
RNF222, NOPCHAP1, ADGRD2, ZNF26, CCDC125, FAM228B, OLA1P3, SLC44A3-AS1, CCDC198, RP1-85D24.3, TMEM212, SLC35E3, GRHL2, NWD1, KIAA2012, RP11-452D2.2, SPN, RP11-124D2.7, FGF13, CFAP107, HTN1, CTCFL, CFAP221, MIPOL1, STK31,
IGKV1-33, RP11-116O11.2, ZNF483, MRPS17P1, FTO, CCL22, SLFN12L, RP11-74M13.4, ZNF554, OR2AT4, MUC5B, HCAR1, AL596220.1, GUSBP2, AC109344.1, NUGGC, TOGARAM2, OR7D2, C4BPB, TMEM213, SLC6A20, PLIN5, GPR37L1, RP11-169L17.3, TTYH1,
WDPCP, ABCC13, RP11-823P9.3, HBM, KIAA1328, OPRD1, RP5-1000K24.2, TMEM236, FAM241A, ANKLE1, SSTR2, NOS1, KRT18P1, ACOXL, CCDC30, RASEF, SPINK9, FAM135B, MYO15A, NCKAP1L, ZBTB8B, RP11-536C10.3, IYD, KIR3DX1, C2orf81,
RP11-149F8.4, RP11-270M14.1, E2F3P2, RP3-492P14.2, RP11-221H10.1, LSM3P2, FSIP2, C4orf36, HNRNPA1P54, ANXA13, REL, RP11-124L9.2, SACK1F, NDUFB9P1, DNAH2, CDH7, TCEANC, MTCO1P4, RP11-399F4.1, RP4-717M23.2, GBP4, MOBP, RNF125, ZC3H12D, MRLN,
ZNF713, EYS, IL12RB1, SEC14L6, PCDHA4, POTEC, IGHVII-20-3, ATP1A4, RP11-398A8.1, RPL29P25, NLRP8, SLC14A2, TERB1, FAM9B, CFAP54, TTC7B, GYG2P1, ASB18, NPAP1, MYLK3, SLC28A2, ATXN3, CYP1A2, SULT1B1, PTPN7,
ANKRD36BP2, CFAP97D1, LY9, SNTG1, PTCHD1, SLC24A4, SIDT1, RP11-308D16.2, REDIC1, CSMD3, KPNA5, FAM47E, PGPEP1, ASTN2, INSL6, MED9, TSPAN10, CCL16, GRIN2B, RP11-10O17.1, MORC4, MCF2L2, RGR, TMPRSS4, SLC27A5,
ALDH8A1, CYSLTR1, CD22, BLOC1S6, CA5A, VWA5B1, CRIPTO, PARP15, HMGN1P12, TNFRSF9, TATDN2P1, RP11-153I24.5, RP11-720N19.1, FCAR, CRX, ZNF766, CALB1, OPHN1, RP11-347H15.1, IDO2, CYB5R5, CTB-52I2.3, FAM186A, C12orf76, ZNF385C,
OTUD4P1, OR11H1, MTFMT, AC005033.6, TAC4, TTC6, SRGAP3, C16orf82, PIGR, SLCO1A2, APOL4, ELOCP33, NANOG, FAM221A, SVOP, ONECUT3, F2RL3, RP11-589C21.1, RP4-631H13.5, KRTAP10-7, LIN28A, HMGB1P8, CFTR, ZNF383, RASSF6,
ASB3, DNAH6, AC111200.2, GDA, ZNF556, RP11-402K9.1, GUSBP3, ADRA1A, CYB5R4, HTRA4, RP11-586D19.1, GSDMA, UBQLN3, CHRNA7, SYT17, LILRA2, HYAL6P, MACC1, RP11-287F9.1, TMEM239, AC002486.2, AKIRIN2P1, IGKV1OR22-1, IPPKP1, CLNK,
RP11-25J3.2, ZC3H11D, HP, IL40, RILPL2, NOX5, ZNF891, SLC19A3, NIBAN3, KCNG4, SIGLEC11, GCNT3, AC010287.1, SLC25A45, CPB1, AP005901.1, STRC, STMND1, ZNF445, LRRK1, SLC6A2, RP11-748L13.2, RP11-455G16.1, TMEM182, CYP4F8

Transcription factor: ZNF99 (zinc finger protein 99)
